# 2,4,6-tribromophenol

Organism: Homo sapiens
Source: DSigDB
Evidence: PubChem bioassay activity

Targets (4):
- CYP3A4 (cytochrome P450 family 3 subfamily A member 4): Potency 15.8489 uM
- PPARG (peroxisome proliferator activated receptor gamma): Potency 43.7373 uM
- ESR1 (estrogen receptor 1): Ratio Potency (uM) 55.062 uM; Potency 61.7806 uM
- NFE2L2 (NFE2 like bZIP transcription factor 2): Potency 15.3553 uM; Ratio Potency (uM) 24.3365 uM; Ratio Potency (uM) 24.386 uM; Potency 42.1632 uM
